Organism: Homo sapiens
Source: Harmonizome dataset Pathway Commons Protein-Protein Interactions
Set type: interacting protein
Association: protein-protein associations from low-throughput or high-throughput protein-protein interaction data
Measurement: association by data aggregation

Genes (8):
AKT1S1, FBXO25, H3-3A, NEDD4L, PKM, PRNP, SIRT1, SORL1

Gene list: DYRK3
dual-specificity tyrosine-(Y)-phosphorylation regulated kinase 3. This gene product belongs to the DYRK family of dual-specificity protein kinases that catalyze autophosphorylation on serine/threonine and tyrosine residues. The members of this family share structural similarity, however, differ in their substrate specificity, suggesting their involvement in different cellular functions. The encoded protein has been shown to autophosphorylate on tyrosine residue and catalyze phosphorylation of histones H3 and H2B in vitro. Alternatively spliced transcript variants encoding different isoforms have been identified. [provided by RefSeq, Jul 2008] (NCBI Entrez Gene Database, 8444)
Link: http://www.ncbi.nlm.nih.gov/gene/8444
